Curated Gene Ontology annotations of one organism
Evidence codes: ISS sequence or structural similarity

telomeric repeat DNA binding (molecular function, GO:0042162)
- TIN2 (TERF1-interacting nuclear factor 2 N-terminal domain-containing protein): enables, ISS

Organism: Muntiacus vaginalis
